maturation of 5S rRNA
Dictyostelium discoideum, Gene Ontology annotations

Any process involved in the maturation of a precursor 5S ribosomal RNA (rRNA) molecule into a mature 5S rRNA molecule.

Identifier: GO:0000481
Parent terms: is a rRNA processing
Aspect: biological process
Evidence codes: IBA biological aspect of ancestor

Genes annotated directly (1):
- DDB_G0281621 (SART-1 family protein): involved in, IBA
